translation reinitiation
Homo sapiens, Gene Ontology annotations

A gene-specific translational control mechanism where the small ribosomal subunit remains attached to the mRNA following termination of translation, then resumes scanning on the same mRNA molecule and initiates again at a downstream start site. Reinitiation depends on de novo recruitment of the ternary complex that is required to recognize the next AUG codon.

Identifier: GO:0002188
Parent terms: is a cytoplasmic translational initiation
Aspect: biological process
Evidence codes: IBA biological aspect of ancestor; IDA direct assay; IEA electronic annotation; IMP mutant phenotype

Genes annotated directly (4):
- DENR (density regulated re-initiation and release factor): involved in, IDA PMID:37875108; IBA; IEA
- EIF3A (eukaryotic translation initiation factor 3 subunit A): involved in, IBA
- MCTS1 (MCTS1 re-initiation and release factor): involved in, IDA PMID:37875108; IMP PMID:37875108; IBA; IEA
- MCTS2 (MCTS family member 2): involved in, IBA; IEA

Complexes and other annotated entities (1):
- DENR-MCTS1, translation reinitiation complex: involved in, IDA PMID:37875108
